# DPM1-CDG ORPHA:79322

Organism: Homo sapiens
Source: Enrichr library Orphanet Augmented 2021
Set type: genes associated with a disease
Resource: http://www.orphadata.org/

Genes (101):
RARS1, TGDS, GON7, MRPL33, BCAS2, TOMM5, ILF2, NDUFB3, YEATS4, OSTC, GPN3, TIMM23, PSMA6, MRPL18, MRPL58, EIF2A, PDCD5, RSL24D1, MRPL47, PAK1IP1, SNRPE, AIMP1, ASNSD1, PSMB1, MRPS35,
NIP7, HCCS, MRPL32, TFB2M, TXNDC17, BTF3, AK6, SNRPG, TMEM126A, SNRPF, MMADHC, RPL26L1, PSMC2, PSMD14, POMP, GPN1, PSMA5, DCUN1D5, KARS1, NIFK, RPF1, ERH, RBIS, PARL, PFDN4,
TIPRL, SF3B6, DPM1, MAIP1, TEX30, TXNDC9, MRPL1, MRPL13, MTERF3, NDUFAF2, PSMA2, TRMT10C, NAA20, EIF3M, UCHL3, PSMA4, PSMA3, DPY30, FASTKD3, CKS2, ALG5, PSMA1, EIF2S2, LRR1, RPP40,
METTL5, TRIAP1, PHF5A, PRELID3B, CHAC2, THOC7, CDK7, SEC61G, VBP1, TPRKB, NDUFAB1, SNRPB2, TAF9, MAGOH, SNRPD3, MIX23, ACTL6A, TRMT6, CCT8, MRPL39, COPS3, BRIX1, POLR2K, SRP54, CDC123,
EIF2S1
